mitochondrial RNA catabolic process
Aspergillus nidulans FGSC A4, Gene Ontology annotations

The chemical reactions and pathways resulting in the breakdown of RNA transcribed from the mitochondrial genome and occurring in the mitochondrion.

Identifier: GO:0000957
Parent terms: is a mitochondrial RNA metabolic process; is a RNA catabolic process
Aspect: biological process
Evidence codes: IBA biological aspect of ancestor; IEA electronic annotation

Genes annotated directly (3):
- ANIA_03034 (protein suAprgA1): involved in, IBA
- ANIA_06540 (Pet127 family protein): involved in, IBA
- ANIA_03657 (exosome catalytic subunit DIS3): involved in, IEA
